# endoplasmic reticulum lumen (GO:0005788) (part 2 of 2)

Organism: Homo sapiens
Source: miEAA, GO Annotations indirect mature

microRNAs, continued:
hsa-miR-495-5p, hsa-miR-1252-3p, hsa-miR-4697-5p, hsa-miR-6886-3p, hsa-miR-20a-5p, hsa-miR-221-5p, hsa-miR-3679-5p, hsa-miR-18b-3p, hsa-miR-4691-5p, hsa-miR-570-3p, hsa-miR-6857-3p, hsa-miR-196b-3p, hsa-miR-431-5p, hsa-miR-449c-5p, hsa-miR-3200-5p, hsa-miR-568, hsa-miR-194-5p, hsa-miR-3690, hsa-miR-3156-3p, hsa-miR-548c-3p, hsa-miR-548ae-3p, hsa-miR-1255b-2-3p, hsa-miR-6741-5p, hsa-miR-512-3p, hsa-miR-3176,
hsa-miR-6865-3p, hsa-let-7g-5p, hsa-miR-4647, hsa-miR-31-3p, hsa-miR-297, hsa-miR-328-3p, hsa-miR-550a-3p, hsa-miR-654-5p, hsa-miR-132-5p, hsa-miR-532-5p, hsa-miR-1269b, hsa-miR-6893-5p, hsa-miR-4695-5p, hsa-miR-7111-5p, hsa-miR-4274, hsa-miR-15b-5p, hsa-miR-486-5p, hsa-miR-573, hsa-miR-6893-3p, hsa-miR-629-3p, hsa-miR-6780a-3p, hsa-miR-4717-5p, hsa-miR-1285-3p, hsa-miR-6872-5p, hsa-miR-153-3p,
hsa-miR-6872-3p, hsa-miR-8054, hsa-miR-1231, hsa-miR-8086, hsa-miR-497-3p, hsa-miR-6835-3p, hsa-miR-3615, hsa-miR-1587, hsa-miR-5002-5p, hsa-miR-634, hsa-miR-1296-5p, hsa-miR-4793-3p, hsa-miR-4306, hsa-miR-6516-3p, hsa-miR-545-3p, hsa-miR-6791-3p, hsa-miR-4643, hsa-miR-5092, hsa-miR-5192, hsa-miR-4489, hsa-miR-4766-5p, hsa-miR-4709-3p, hsa-miR-7112-5p, hsa-miR-4275, hsa-miR-874-5p,
hsa-miR-4522, hsa-miR-224-3p, hsa-miR-30b-3p, hsa-miR-1283, hsa-miR-4632-5p, hsa-miR-197-5p, hsa-miR-30a-3p, hsa-miR-4512, hsa-miR-6720-3p, hsa-miR-4745-5p, hsa-miR-635, hsa-miR-5089-3p, hsa-miR-6816-5p, hsa-miR-5585-5p, hsa-miR-6753-3p, hsa-miR-6842-5p, hsa-miR-6836-5p, hsa-miR-4786-3p, hsa-miR-3977, hsa-miR-628-3p, hsa-miR-3651, hsa-miR-4433b-3p, hsa-miR-4317, hsa-miR-6778-3p, hsa-miR-577,
hsa-miR-585-3p, hsa-miR-125b-2-3p, hsa-miR-4474-5p, hsa-miR-6090, hsa-miR-320b, hsa-miR-127-5p, hsa-miR-1292-3p, hsa-miR-519d-5p, hsa-miR-4770, hsa-miR-29b-1-5p, hsa-miR-1224-5p, hsa-miR-6771-5p, hsa-miR-5089-5p, hsa-miR-670-5p, hsa-miR-3978, hsa-miR-3529-5p, hsa-miR-6884-5p, hsa-miR-4320, hsa-miR-3180, hsa-miR-4515, hsa-miR-3925-5p, hsa-miR-432-3p, hsa-miR-3622b-5p, hsa-miR-3195, hsa-miR-4756-3p,
hsa-miR-6796-5p, hsa-miR-6078, hsa-miR-4257, hsa-miR-3678-3p, hsa-miR-129-5p, hsa-miR-3065-3p, hsa-miR-6857-5p, hsa-miR-5090, hsa-miR-6511a-3p, hsa-miR-6735-5p, hsa-miR-4428, hsa-miR-7154-5p, hsa-miR-7108-3p, hsa-miR-3156-5p, hsa-miR-5190, hsa-miR-6715a-3p, hsa-miR-210-3p, hsa-miR-3074-5p, hsa-miR-607, hsa-miR-6751-3p, hsa-miR-4683, hsa-miR-5704, hsa-miR-1180-5p, hsa-miR-6819-3p, hsa-miR-3663-5p,
hsa-miR-8056, hsa-miR-6839-3p, hsa-miR-8062, hsa-miR-25-5p, hsa-miR-4650-5p, hsa-miR-6734-5p, hsa-miR-1245b-5p, hsa-miR-367-5p, hsa-miR-5580-3p, hsa-miR-381-3p, hsa-miR-548k, hsa-miR-199b-3p, hsa-miR-181b-5p, hsa-miR-371b-3p, hsa-miR-3155a, hsa-miR-3922-3p, hsa-miR-135b-3p, hsa-miR-132-3p, hsa-miR-7151-3p, hsa-miR-4420, hsa-miR-3681-3p, hsa-miR-892a, hsa-miR-7155-5p, hsa-miR-204-5p, hsa-miR-676-5p,
hsa-miR-6131, hsa-miR-377-3p, hsa-miR-6817-5p, hsa-miR-200a-3p, hsa-miR-590-3p, hsa-miR-6769b-3p, hsa-miR-539-5p, hsa-miR-516b-3p, hsa-miR-4796-3p, hsa-miR-1178-5p, hsa-miR-3662, hsa-miR-1911-5p, hsa-miR-212-5p, hsa-miR-3119, hsa-miR-495-3p, hsa-miR-149-3p, hsa-miR-3618, hsa-miR-6840-3p, hsa-miR-4710, hsa-miR-4296, hsa-miR-3612, hsa-miR-1248, hsa-miR-500a-5p, hsa-miR-499b-5p, hsa-miR-1468-3p,
hsa-miR-548aj-5p, hsa-miR-6759-5p, hsa-miR-214-3p, hsa-miR-4687-3p, hsa-miR-612, hsa-miR-599, hsa-miR-324-3p, hsa-miR-204-3p, hsa-miR-3120-5p, hsa-miR-556-3p, hsa-miR-6876-3p, hsa-miR-6127, hsa-miR-4719, hsa-miR-4726-5p, hsa-miR-4496, hsa-miR-144-3p, hsa-miR-1252-5p, hsa-miR-4639-3p, hsa-miR-6831-3p, hsa-miR-5002-3p, hsa-miR-711, hsa-miR-6808-3p, hsa-miR-5584-5p, hsa-miR-4483, hsa-miR-6727-3p,
hsa-miR-4797-5p, hsa-miR-3192-5p, hsa-miR-6749-5p, hsa-miR-3187-5p, hsa-miR-6891-5p, hsa-miR-6741-3p, hsa-miR-2682-3p, hsa-miR-6818-5p, hsa-miR-558, hsa-miR-6760-3p, hsa-miR-4698, hsa-miR-3175, hsa-miR-4705, hsa-miR-219a-2-3p, hsa-miR-4436b-3p, hsa-miR-548aw, hsa-miR-4733-3p, hsa-miR-5093, hsa-miR-652-3p, hsa-miR-668-3p, hsa-miR-3120-3p, hsa-miR-342-5p, hsa-miR-372-3p, hsa-miR-141-5p, hsa-miR-9500,
hsa-miR-4649-3p, hsa-miR-5100, hsa-miR-4761-3p, hsa-miR-7162-3p, hsa-miR-671-5p, hsa-miR-6716-3p, hsa-miR-3915, hsa-miR-6848-5p, hsa-miR-513b-3p, hsa-miR-300, hsa-miR-2392, hsa-miR-200b-3p, hsa-miR-4481, hsa-miR-6750-3p, hsa-miR-433-5p, hsa-miR-7856-5p, hsa-miR-3976, hsa-miR-3201, hsa-miR-4327, hsa-miR-2116-3p, hsa-miR-135b-5p, hsa-miR-136-5p, hsa-miR-6803-5p, hsa-miR-466, hsa-miR-370-3p,
hsa-miR-146a-3p, hsa-miR-15a-3p, hsa-miR-574-5p, hsa-miR-365a-5p, hsa-miR-4699-5p, hsa-miR-6869-5p, hsa-miR-301b-5p, hsa-miR-516a-3p, hsa-miR-8052, hsa-miR-670-3p, hsa-miR-6073, hsa-miR-455-5p, hsa-miR-3686, hsa-miR-613, hsa-miR-6768-3p, hsa-miR-25-3p, hsa-miR-6884-3p, hsa-miR-643, hsa-miR-649, hsa-miR-4768-5p, hsa-miR-3689d, hsa-miR-4330, hsa-miR-21-3p, hsa-miR-4738-3p, hsa-miR-3934-3p,
hsa-miR-548n, hsa-miR-3960, hsa-miR-4439, hsa-miR-4520-5p, hsa-miR-4421, hsa-miR-376a-3p, hsa-miR-6823-5p, hsa-miR-6825-5p, hsa-miR-6842-3p, hsa-miR-1238-3p, hsa-miR-184, hsa-miR-4464, hsa-miR-1207-5p, hsa-miR-375-3p, hsa-miR-4329, hsa-miR-195-5p, hsa-miR-345-5p, hsa-miR-17-3p, hsa-miR-6838-3p, hsa-miR-330-5p, hsa-miR-8079, hsa-miR-4721, hsa-miR-767-5p, hsa-miR-298, hsa-miR-363-5p,
hsa-miR-302d-3p, hsa-miR-377-5p, hsa-miR-3973, hsa-miR-5195-3p, hsa-miR-3140-5p, hsa-miR-146b-3p, hsa-miR-6873-5p, hsa-miR-125b-1-3p, hsa-miR-3132, hsa-miR-181a-2-3p, hsa-miR-1306-5p, hsa-miR-3939, hsa-miR-6729-5p, hsa-miR-610, hsa-miR-3972, hsa-miR-215-5p, hsa-miR-3934-5p, hsa-miR-4662a-3p, hsa-miR-1301-3p, hsa-miR-26b-5p, hsa-miR-4684-5p, hsa-miR-548o-3p, hsa-miR-6878-5p, hsa-miR-6763-5p, hsa-miR-645,
hsa-miR-7-1-3p, hsa-miR-374a-3p, hsa-miR-567, hsa-miR-653-5p, hsa-miR-5010-5p, hsa-miR-515-5p, hsa-miR-3943, hsa-miR-514b-5p, hsa-miR-6765-3p, hsa-let-7a-2-3p, hsa-miR-3655, hsa-miR-7977, hsa-miR-6821-5p, hsa-miR-4297, hsa-miR-6749-3p, hsa-miR-128-3p, hsa-miR-4519, hsa-miR-6890-5p, hsa-miR-4287, hsa-miR-6731-5p, hsa-miR-202-3p, hsa-miR-380-5p, hsa-miR-513c-3p, hsa-miR-6818-3p, hsa-miR-6083,
hsa-miR-548an, hsa-miR-6890-3p, hsa-miR-581, hsa-miR-4538, hsa-miR-548x-3p, hsa-miR-6753-5p, hsa-miR-548u, hsa-miR-4736, hsa-miR-139-3p, hsa-miR-3664-3p, hsa-miR-372-5p, hsa-miR-4450, hsa-miR-3126-5p, hsa-miR-4689, hsa-miR-629-5p, hsa-miR-2110, hsa-miR-3922-5p, hsa-miR-101-3p, hsa-miR-1470, hsa-miR-6769a-5p, hsa-miR-8076, hsa-miR-4482-5p, hsa-miR-8060, hsa-miR-3924, hsa-miR-1323,
hsa-miR-6758-5p, hsa-miR-5011-3p, hsa-miR-374c-5p, hsa-miR-592, hsa-miR-505-5p, hsa-miR-107, hsa-miR-2278, hsa-miR-143-5p, hsa-miR-5707, hsa-miR-7843-5p, hsa-miR-641, hsa-miR-5001-3p, hsa-miR-4452, hsa-miR-4767, hsa-miR-5696, hsa-miR-6088, hsa-miR-181a-5p, hsa-miR-548aa, hsa-miR-3691-5p, hsa-miR-1-3p, hsa-miR-4690-3p, hsa-miR-4680-3p, hsa-miR-4520-3p, hsa-miR-4791, hsa-miR-1976,
hsa-miR-223-3p, hsa-miR-935, hsa-miR-3910, hsa-miR-211-3p, hsa-miR-504-5p, hsa-miR-381-5p, hsa-miR-221-3p, hsa-miR-3927-5p, hsa-miR-1182, hsa-miR-663a, hsa-miR-4278, hsa-miR-3688-5p, hsa-miR-1321, hsa-miR-5690, hsa-miR-193a-5p, hsa-miR-3202, hsa-miR-4309, hsa-miR-6776-5p, hsa-miR-6086, hsa-miR-675-3p, hsa-miR-6865-5p, hsa-miR-378e, hsa-miR-3919, hsa-miR-6838-5p, hsa-miR-450a-2-3p,
hsa-miR-6760-5p, hsa-miR-657, hsa-miR-6790-3p, hsa-miR-1247-3p, hsa-miR-125b-5p, hsa-miR-548f-3p, hsa-miR-3667-3p, hsa-miR-376c-3p, hsa-miR-4437, hsa-let-7i-5p, hsa-miR-1282, hsa-miR-4741, hsa-miR-4652-3p, hsa-miR-7158-5p, hsa-miR-660-3p, hsa-miR-4694-3p, hsa-miR-507, hsa-miR-6855-5p, hsa-miR-1226-3p, hsa-miR-622, hsa-miR-6864-3p, hsa-miR-6785-5p, hsa-miR-499a-3p, hsa-miR-4308, hsa-miR-4298,
hsa-miR-328-5p, hsa-miR-6748-5p, hsa-miR-4720-3p, hsa-miR-548ah-5p, hsa-miR-3689c, hsa-miR-92b-5p, hsa-miR-501-5p, hsa-miR-4480, hsa-miR-3170, hsa-miR-19a-3p, hsa-miR-4703-3p, hsa-miR-7107-3p, hsa-let-7a-5p, hsa-miR-2276-5p, hsa-miR-4486, hsa-miR-3661, hsa-miR-1206, hsa-miR-4667-5p, hsa-miR-183-5p, hsa-miR-6849-5p, hsa-miR-6817-3p, hsa-miR-4780, hsa-miR-99a-5p, hsa-miR-7154-3p, hsa-miR-6810-3p,
hsa-miR-6770-5p, hsa-miR-22-5p, hsa-miR-326, hsa-miR-513a-3p, hsa-miR-520d-5p, hsa-miR-4442, hsa-miR-655-3p, hsa-miR-502-5p, hsa-miR-362-3p, hsa-miR-384, hsa-miR-8061, hsa-miR-3150b-3p, hsa-miR-1909-3p, hsa-miR-655-5p, hsa-miR-3908, hsa-miR-6807-5p, hsa-miR-4639-5p, hsa-miR-16-2-3p, hsa-miR-4443, hsa-miR-4435, hsa-miR-3611, hsa-miR-4517, hsa-miR-129-1-3p, hsa-miR-4755-3p, hsa-miR-519a-3p,
hsa-miR-4424, hsa-miR-1229-5p, hsa-miR-6756-3p, hsa-miR-564, hsa-miR-3135a, hsa-miR-411-3p, hsa-miR-6757-3p, hsa-miR-452-5p, hsa-miR-3184-5p, hsa-miR-4697-3p, hsa-miR-3162-3p, hsa-miR-891a-5p, hsa-miR-548a-3p, hsa-miR-3121-3p, hsa-miR-3664-5p, hsa-miR-187-3p, hsa-miR-219b-3p, hsa-miR-579-3p, hsa-miR-1233-3p, hsa-miR-652-5p, hsa-miR-3152-5p, hsa-miR-325, hsa-miR-8065, hsa-miR-630, hsa-miR-656-3p,
hsa-miR-1227-5p, hsa-miR-6074, hsa-miR-6846-3p, hsa-miR-1260b, hsa-miR-7161-3p, hsa-miR-5739, hsa-miR-1268a, hsa-miR-4793-5p, hsa-miR-299-5p, hsa-let-7d-5p, hsa-miR-4789-3p, hsa-miR-637, hsa-miR-6777-5p, hsa-miR-4713-5p, hsa-miR-4632-3p, hsa-miR-7162-5p, hsa-miR-3619-3p, hsa-miR-3134, hsa-miR-4685-3p, hsa-miR-943, hsa-miR-6794-5p, hsa-miR-6876-5p, hsa-miR-6811-3p, hsa-miR-181b-3p, hsa-miR-5586-3p,
hsa-miR-557, hsa-miR-518a-5p, hsa-miR-199b-5p, hsa-miR-3916, hsa-miR-1224-3p, hsa-miR-3646, hsa-miR-5585-3p, hsa-miR-483-5p, hsa-miR-6513-3p, hsa-miR-198, hsa-miR-4499, hsa-miR-5197-5p, hsa-miR-182-3p, hsa-miR-6895-3p, hsa-miR-376a-5p, hsa-miR-6126, hsa-miR-6833-3p, hsa-miR-544b, hsa-miR-6836-3p, hsa-miR-4657, hsa-miR-769-5p, hsa-miR-675-5p, hsa-miR-4318, hsa-miR-146a-5p, hsa-miR-7846-3p,
hsa-miR-4529-5p, hsa-miR-6511b-3p, hsa-miR-205-5p, hsa-miR-185-5p, hsa-miR-4722-3p, hsa-miR-3188, hsa-miR-3688-3p, hsa-miR-7114-5p, hsa-miR-4646-5p, hsa-miR-378b, hsa-miR-1288-5p, hsa-miR-412-3p, hsa-miR-7158-3p, hsa-miR-664b-3p, hsa-miR-7111-3p, hsa-miR-15a-5p, hsa-miR-6784-5p, hsa-miR-4638-5p, hsa-miR-4260, hsa-miR-4760-5p, hsa-miR-520h, hsa-miR-382-3p, hsa-miR-6499-5p, hsa-miR-6502-3p, hsa-miR-33a-3p,
hsa-miR-153-5p, hsa-miR-499a-5p, hsa-miR-503-5p, hsa-miR-100-5p, hsa-miR-455-3p, hsa-miR-6761-5p, hsa-miR-519c-3p, hsa-miR-422a, hsa-miR-1343-3p, hsa-miR-379-3p, hsa-miR-5579-5p, hsa-miR-4265, hsa-miR-4764-5p, hsa-miR-296-5p, hsa-miR-27b-3p, hsa-miR-4291, hsa-miR-4716-5p, hsa-miR-105-5p, hsa-miR-924, hsa-miR-4711-3p, hsa-miR-6739-5p, hsa-miR-4680-5p, hsa-miR-4757-5p, hsa-miR-142-5p, hsa-miR-193a-3p,
hsa-miR-514b-3p, hsa-miR-4280, hsa-miR-4514, hsa-miR-578, hsa-miR-378j, hsa-miR-548az-5p, hsa-miR-379-5p, hsa-miR-18a-3p, hsa-miR-3942-5p, hsa-miR-3171, hsa-miR-6859-3p, hsa-miR-3529-3p, hsa-miR-383-3p, hsa-miR-3918, hsa-miR-3671, hsa-miR-324-5p, hsa-miR-6722-5p, hsa-miR-8075, hsa-miR-6786-3p, hsa-miR-580-5p, hsa-miR-6807-3p, hsa-miR-4462, hsa-miR-3124-3p, hsa-miR-3179, hsa-miR-6851-5p,
hsa-miR-525-5p, hsa-miR-4712-3p, hsa-miR-1915-3p, hsa-miR-4774-5p, hsa-miR-130b-5p, hsa-miR-6847-3p, hsa-miR-5583-5p, hsa-miR-6808-5p, hsa-miR-4758-3p, hsa-miR-5087, hsa-miR-378f, hsa-miR-371b-5p, hsa-miR-1292-5p, hsa-miR-8080, hsa-miR-1255b-5p, hsa-miR-6132, hsa-miR-335-3p, hsa-miR-217-5p, hsa-miR-6504-3p, hsa-miR-4760-3p, hsa-miR-1299, hsa-miR-3927-3p, hsa-miR-4252, hsa-miR-5697, hsa-miR-1285-5p,
hsa-miR-758-3p, hsa-miR-6875-3p, hsa-miR-3614-3p, hsa-miR-486-3p, hsa-miR-5091, hsa-miR-526b-3p, hsa-miR-6516-5p, hsa-miR-21-5p, hsa-miR-1204, hsa-miR-6871-5p, hsa-miR-28-5p, hsa-miR-3689e, hsa-miR-148a-3p, hsa-miR-411-5p, hsa-miR-23a-3p, hsa-miR-603, hsa-miR-6889-3p, hsa-miR-4259, hsa-miR-4766-3p, hsa-miR-29b-2-5p, hsa-miR-7113-3p, hsa-miR-9-3p, hsa-miR-7107-5p, hsa-miR-4763-5p, hsa-miR-3141,
hsa-miR-4262, hsa-miR-17-5p, hsa-miR-4679, hsa-miR-3196, hsa-miR-26b-3p, hsa-miR-3911, hsa-miR-1208, hsa-miR-5572, hsa-miR-5705, hsa-miR-3616-3p, hsa-miR-363-3p, hsa-miR-6772-3p, hsa-miR-548t-5p, hsa-miR-765, hsa-miR-96-5p, hsa-miR-6735-3p, hsa-miR-6129, hsa-miR-19a-5p, hsa-miR-3658, hsa-miR-4302, hsa-miR-6781-5p, hsa-miR-6717-5p, hsa-miR-6854-5p, hsa-miR-548ap-3p, hsa-miR-6510-3p,
hsa-miR-4790-3p, hsa-miR-4701-5p, hsa-miR-1200, hsa-miR-301a-5p, hsa-miR-6845-3p, hsa-miR-6806-3p, hsa-miR-8073, hsa-miR-6721-5p, hsa-miR-199a-5p, hsa-miR-548x-5p, hsa-miR-3909, hsa-miR-1199-5p, hsa-miR-4469, hsa-miR-4677-3p, hsa-miR-4656, hsa-miR-766-3p, hsa-miR-302d-5p, hsa-miR-509-3-5p, hsa-miR-6727-5p, hsa-miR-4701-3p, hsa-miR-6777-3p, hsa-miR-4485-5p, hsa-miR-500b-5p, hsa-miR-891a-3p, hsa-miR-29c-5p,
hsa-miR-1271-5p, hsa-miR-3165, hsa-miR-302e, hsa-miR-520a-5p, hsa-miR-92b-3p, hsa-miR-181c-5p, hsa-miR-6805-5p, hsa-miR-625-3p, hsa-miR-152-5p, hsa-miR-6729-3p, hsa-miR-138-1-3p, hsa-miR-137-3p, hsa-miR-6851-3p, hsa-miR-4479, hsa-miR-362-5p, hsa-miR-5700, hsa-miR-339-5p, hsa-miR-92a-2-5p, hsa-miR-616-5p, hsa-miR-5581-3p, hsa-miR-627-5p, hsa-miR-4286, hsa-miR-4763-3p, hsa-miR-541-5p, hsa-miR-3944-5p,
hsa-miR-6847-5p, hsa-miR-4794, hsa-miR-122-5p, hsa-miR-605-3p, hsa-miR-4264, hsa-miR-4676-3p, hsa-miR-3115, hsa-miR-1295b-3p, hsa-miR-6895-5p, hsa-miR-642b-5p, hsa-miR-449a, hsa-miR-329-5p, hsa-miR-545-5p, hsa-miR-4784, hsa-miR-6771-3p, hsa-miR-3185, hsa-miR-301b-3p, hsa-miR-2052, hsa-miR-5193, hsa-miR-4732-5p, hsa-miR-6720-5p, hsa-miR-1265, hsa-miR-664a-3p, hsa-miR-6767-3p, hsa-miR-3190-3p,
hsa-miR-1193, hsa-miR-4423-5p, hsa-miR-6789-5p, hsa-miR-4447, hsa-miR-4289, hsa-miR-30e-3p, hsa-miR-548am-3p, hsa-miR-873-5p, hsa-miR-4740-5p, hsa-miR-1293, hsa-miR-4723-3p, hsa-miR-3150a-3p, hsa-miR-4328, hsa-miR-3064-5p, hsa-miR-638, hsa-miR-6722-3p, hsa-miR-30d-3p, hsa-miR-631, hsa-miR-6886-5p, hsa-miR-502-3p, hsa-miR-6894-3p, hsa-miR-1225-3p, hsa-miR-331-3p, hsa-miR-138-5p, hsa-miR-1258,
hsa-miR-6754-5p, hsa-miR-4271, hsa-miR-4467, hsa-miR-5088-3p, hsa-miR-6829-5p, hsa-miR-4725-3p, hsa-miR-6812-5p, hsa-miR-939-3p, hsa-miR-4722-5p, hsa-miR-596, hsa-miR-4692, hsa-miR-6791-5p, hsa-miR-548d-3p, hsa-miR-4782-3p, hsa-miR-7851-3p, hsa-miR-548z, hsa-miR-873-3p, hsa-miR-492, hsa-miR-222-3p, hsa-miR-6510-5p, hsa-miR-424-5p, hsa-miR-1202, hsa-miR-380-3p, hsa-miR-196a-5p, hsa-miR-548g-3p,
hsa-miR-766-5p, hsa-miR-6769b-5p, hsa-miR-661, hsa-miR-6780b-5p, hsa-miR-3180-3p, hsa-miR-3137, hsa-miR-22-3p, hsa-miR-4533, hsa-miR-6801-3p, hsa-miR-4504, hsa-miR-6728-3p, hsa-miR-2276-3p, hsa-miR-451a, hsa-miR-3680-3p, hsa-miR-4674, hsa-miR-4491, hsa-miR-1245a, hsa-miR-8081, hsa-miR-365b-5p, hsa-miR-7850-5p, hsa-miR-6795-3p, hsa-miR-4441, hsa-miR-5580-5p, hsa-miR-6077, hsa-miR-619-5p,
hsa-miR-6837-5p, hsa-miR-8089, hsa-miR-543, hsa-miR-4502, hsa-miR-4800-5p, hsa-miR-3147, hsa-miR-4427, hsa-miR-6826-3p, hsa-miR-4673, hsa-miR-122b-3p, hsa-miR-520b-3p, hsa-miR-6736-5p, hsa-miR-548ad-3p, hsa-let-7f-5p, hsa-miR-19b-1-5p, hsa-miR-4314, hsa-miR-6830-3p, hsa-miR-513c-5p, hsa-miR-200c-3p, hsa-miR-5589-5p, hsa-miR-155-3p, hsa-miR-6787-3p, hsa-miR-4463, hsa-miR-1199-3p, hsa-miR-5194,
hsa-miR-4802-3p, hsa-miR-491-5p, hsa-miR-145-3p, hsa-miR-4503, hsa-miR-548p, hsa-miR-3665, hsa-miR-1178-3p, hsa-miR-4324, hsa-miR-1269a, hsa-miR-451b, hsa-miR-3663-3p, hsa-miR-7114-3p, hsa-miR-6849-3p, hsa-miR-3190-5p, hsa-miR-1228-3p, hsa-miR-3136-5p, hsa-miR-1537-5p, hsa-miR-7848-3p, hsa-miR-4739, hsa-miR-744-5p, hsa-miR-3159, hsa-miR-4466, hsa-miR-6762-3p, hsa-miR-548av-5p, hsa-miR-6069,
hsa-miR-6511a-5p, hsa-miR-100-3p, hsa-miR-662, hsa-miR-7843-3p, hsa-miR-4492, hsa-miR-6752-3p, hsa-miR-4323, hsa-miR-7157-5p, hsa-miR-3122, hsa-miR-487b-3p, hsa-miR-5581-5p, hsa-miR-4457
